HIP1R
Homo sapiens, Enrichr library BioPlex 2017

Set type: proteins that physically interact with the named protein or belong to its complex
Resource: http://bioplex.hms.harvard.edu/

Genes (23):
FAM234B, EPHA1, IL13RA2, AP1B1, TEX29, SLC15A1, SLC39A9, GAK, PPM1A, LYPD3, APLNR, LRFN4, COMTD1, SCN2B, REPS1, RALBP1, PPM1B, HIP1, CD274, SFPQ, CD70, STAMBPL1, SLC60A1
